Organism: Mus musculus
Source: Alliance of Genome Resources curated wild-type expression (part 1 of 2)
Aspect: anatomical structure

Genes expressed here (1125):
- 4930529C04Rik: (TS23, RNA in situ)
- 4930555K19Rik: (TS23, RNA in situ)
- 4933409K07Rik: (TS21, RNA in situ)
- 6720477C19Rik: (TS21, RNA in situ)
- A630001G21Rik (RIKEN cDNA A630001G21 gene): (TS23, RNA in situ)
- Abcc1: (TS23, RNA in situ)
- Ablim1: (TS23, RNA in situ)
- Ace2 (angiotensin converting enzyme 2): (TS21, RNA in situ)
- Acvrl1: (TS23, RNA in situ)
- Adam10: (TS23, RNA in situ)
- Adam19: (TS20, RNA in situ); (TS21, RNA in situ)
- Adcy3 (adenylate cyclase 3): (TS25, immunohistochemistry) PMID:28122017; (TS23, immunohistochemistry) PMID:28122017; 2 more
- Adgre1: (TS23, immunohistochemistry) PMID:31808745; (TS28, immunohistochemistry) PMID:21181199
- Adipor1: (TS23, RNA in situ)
- Adnp2: (TS23, RNA in situ)
- Afdn: (TS23, RNA in situ)
- Aff3 (AF4/FMR2 family, member 3): (TS23, RNA in situ); (TS21, RNA in situ)
- Aff4: (TS23, RNA in situ)
- Ahctf1: (TS23, RNA in situ)
- Ahnak: (TS23, RNA in situ)
- Ahr: (TS23, RNA in situ)
- Akap10: (TS23, RNA in situ)
- Akap12: (TS22, RNA in situ) PMID:28535371
- Akna: (TS23, RNA in situ)
- Akt1: (TS23, RNA in situ)
- Akt2: (TS23, RNA in situ)
- Alcam: (TS23, RNA in situ)
- Aldh1a2: (TS21, RNA in situ); (TS20, RNA in situ) PMID:11138002
- Alk: (TS23, RNA in situ)
- Alx1: (TS23, RNA in situ)
- Amfr: (TS23, RNA in situ)
- Ankrd40: (TS23, RNA in situ)
- Ano1: (TS23, RNA in situ)
- Anxa2: (TS22, RNA in situ) PMID:28535371
- Apc: (TS23, RNA in situ)
- Aph1a: (TS23, RNA in situ)
- Araf: (TS23, RNA in situ)
- Arc: (TS28, RNA in situ)
- Arcn1: (TS23, RNA in situ)
- Arf1: (TS23, RNA in situ)
- Arhgef12 (Rho guanine nucleotide exchange factor 12): (TS23, RNA in situ)
- Arid1a (AT-rich interaction domain 1A): (TS23, RNA in situ)
- Arid2: (TS23, RNA in situ)
- Arid3a: (TS23, RNA in situ)
- Arid5b: (TS23, RNA in situ)
- Arnt: (TS23, RNA in situ)
- Arpc1b: (TS21, RNA in situ)
- Arrb1: (TS23, RNA in situ)
- Arsa: (TS23, RNA in situ)
- Ascl1: (TS23, RNA in situ)
- Ascl2: (TS23, RNA in situ)
- Asf1a: (TS23, RNA in situ)
- Asf1b (anti-silencing function 1B histone chaperone): (TS23, RNA in situ)
- Ash2l: (TS23, RNA in situ)
- Atf1: (TS23, RNA in situ)
- Atf2: (TS23, RNA in situ)
- Atf4: (TS23, RNA in situ)
- Atf5: (TS23, RNA in situ)
- Atf6b: (TS23, RNA in situ)
- Atf7: (TS23, RNA in situ)
- Atrn: (TS23, RNA in situ)
- Atrx: (TS23, RNA in situ)
- Atxn1 (ataxin 1): (TS23, RNA in situ)
- Axl: (TS23, RNA in situ)
- Bach1: (TS23, RNA in situ)
- Bach2os: (TS23, RNA in situ)
- Bard1: (TS23, RNA in situ)
- Baz1a: (TS23, RNA in situ)
- Baz1b: (TS23, RNA in situ)
- Baz2a: (TS23, RNA in situ)
- Baz2b: (TS23, RNA in situ)
- Bcl11a: (TS23, RNA in situ)
- Bcl6: (TS23, RNA in situ)
- Bcl6b: (TS23, RNA in situ)
- Bclaf1: (TS23, RNA in situ)
- Bfar: (TS23, RNA in situ)
- Bgn: (TS22, RNA in situ) PMID:28535371
- Bhlhe23: (TS23, RNA in situ)
- Birc2: (TS23, RNA in situ)
- Birc3: (TS23, RNA in situ)
- Birc5: (TS23, RNA in situ)
- Birc6: (TS23, RNA in situ)
- Bmal2: (TS23, RNA in situ)
- Bmi1 (Bmi1 proto-oncogene, polycomb ring finger): (TS23, RNA in situ)
- Bmp2: (TS26, RNA in situ)
- Bmpr1a (bone morphogenetic protein receptor, type 1A): (TS23, RNA in situ)
- Boc: (TS23, RNA in situ)
- Braf: (TS23, RNA in situ)
- Brca1: (TS23, RNA in situ)
- Brd1: (TS23, RNA in situ)
- Brd2: (TS23, RNA in situ)
- Brd3: (TS23, RNA in situ)
- Brd4: (TS23, RNA in situ)
- Brd7: (TS23, RNA in situ)
- Brd8 (bromodomain containing 8): (TS23, RNA in situ)
- Brd9: (TS23, RNA in situ)
- Brpf1: (TS23, RNA in situ)
- Bsx (brain specific homeobox): (TS23, RNA in situ)
- Btrc: (TS23, RNA in situ)
- Bud31: (TS23, RNA in situ)
- C1qbp: (TS23, RNA in situ)
- C1qtnf3: (TS23, RNA in situ)
- Cacna2d1: (TS23, RNA in situ)
- Cacna2d2: (TS23, RNA in situ)
- Camk2g: (TS23, RNA in situ)
- Cand1: (TS23, RNA in situ)
- Capn15 (calpain 15): (TS23, RNA in situ)
- Casp7: (TS23, RNA in situ)
- Casz1: (TS23, RNA in situ)
- Cavin1: (TS22, RNA in situ) PMID:28535371
- Cbfa2t2: (TS23, RNA in situ)
- Cbl (Cbl proto-oncogene): (TS23, RNA in situ)
- Ccl27a: (TS23, RNA in situ)
- Ccl4 (C-C motif chemokine ligand 4): (TS23, RNA in situ)
- Ccn2 (cellular communication network factor 2): (TS26, RNA in situ) PMID:12712324
- Ccnd2: (TS23, RNA in situ)
- Cd200: (TS23, RNA in situ)
- Cdc42: (TS23, RNA in situ)
- Cdc5l (cell division cycle 5-like): (TS23, RNA in situ)
- Cdh11: (TS20, RNA in situ); (TS23, RNA in situ) PMID:21491542; 2 more
- Cdkn2a: (TS26, immunohistochemistry) PMID:35159350; (TS27, immunohistochemistry) PMID:35159350; 3 more
- Cdx1: (TS23, RNA in situ)
- Cebpb: (TS23, RNA in situ)
- Cebpg: (TS23, RNA in situ)
- Cebpz: (TS23, RNA in situ)
- Cenpb: (TS23, RNA in situ)
- Cers5: (TS23, RNA in situ)
- Cfap410: (TS23, RNA in situ)
- Cfh: (TS22, RNA in situ) PMID:28535371
- Champ1: (TS23, RNA in situ)
- Chd1l: (TS23, RNA in situ)
- Chd3: (TS23, RNA in situ)
- Chd4: (TS23, RNA in situ)
- Chd8: (TS23, RNA in situ)
- Chrnb2: (TS23, RNA in situ)
- Chst2 (carbohydrate sulfotransferase 2): (TS23, RNA in situ)
- Cic: (TS23, RNA in situ)
- Cirsr: (TS23, RNA in situ)
- Ciz1: (TS23, RNA in situ)
- Clip3: (TS23, RNA in situ)
- Clock: (TS23, RNA in situ)
- Cnbp: (TS23, RNA in situ)
- Cnn2: (TS22, RNA in situ) PMID:28535371
- Cnn3: (TS23, RNA in situ)
- Cnot2 (CCR4-NOT transcription complex, subunit 2): (TS23, RNA in situ)
- Cnot7: (TS23, RNA in situ)
- Cog2: (TS23, RNA in situ)
- Col14a1: (TS23, RNA in situ)
- Col16a1 (collagen, type XVI, alpha 1): (TS23, RNA in situ)
- Col1a1: (TS28, RNA in situ) PMID:35037469; (TS22, RNA in situ) PMID:28535371
- Col1a2: (TS22, RNA in situ) PMID:28535371
- Col23a1: (TS21, RNA in situ)
- Col3a1: (TS21, RNA in situ); (TS22, RNA in situ) PMID:28535371; 1 more
- Col4a5: (TS20, RNA in situ)
- Col5a1: (TS21, RNA in situ)
- Col5a2: (TS20, RNA in situ); (TS23, RNA in situ)
- Col6a1 (collagen, type VI, alpha 1): (TS20, RNA in situ)
- Col9a1: (TS20, RNA in situ) PMID:17452023; (TS20, RNA in situ); 3 more
- Commd3 (COMM domain containing 3): (TS23, RNA in situ)
- Cop1: (TS23, RNA in situ)
- Cops3: (TS23, RNA in situ)
- Cops4: (TS23, RNA in situ)
- Cops5 (COP9 signalosome subunit 5): (TS23, RNA in situ)
- Cops6: (TS23, RNA in situ)
- Cpsf4: (TS23, RNA in situ)
- Cr1l: (TS23, RNA in situ)
- Crat: (TS23, RNA in situ)
- Creb1 (cAMP responsive element binding protein 1): (TS23, RNA in situ)
- Creb3l1: (TS23, RNA in situ)
- Creb3l2: (TS23, RNA in situ)
- Creb3l3: (TS23, RNA in situ)
- Crebbp: (TS23, RNA in situ)
- Crip1: (TS23, RNA in situ)
- Crispld2: (TS28, immunohistochemistry) PMID:17670908
- Crkl: (TS23, RNA in situ)
- Crlf3: (TS23, RNA in situ)
- Crtap: (TS20, RNA in situ)
- Csf1r: (TS23, RNA in situ)
- Csnk1a1 (casein kinase 1, alpha 1): (TS23, RNA in situ)
- Csnk1d: (TS23, RNA in situ)
- Csnk1g1: (TS23, RNA in situ)
- Csnk2a2: (TS23, RNA in situ)
- Csrp1: (TS23, RNA in situ); (TS21, RNA in situ)
- Ctcf: (TS23, RNA in situ)
- Ctdsp1: (TS23, RNA in situ)
- Ctdsp2: (TS23, RNA in situ)
- Ctsb (cathepsin B): (TS23, RNA in situ)
- Cul5: (TS23, RNA in situ)
- Cux1 (cut-like homeobox 1): (TS23, RNA in situ)
- Cxcl12: (TS28, immunohistochemistry) PMID:19462459; (TS23, RNA in situ)
- Cxxc1: (TS23, RNA in situ)
- Cyp4a10: (TS23, RNA in situ)
- D17H6S56E-5: (TS23, RNA in situ)
- Daam2: (TS23, RNA in situ)
- Dact1: (TS21, RNA in situ)
- Dad1: (TS23, RNA in situ)
- Daxx: (TS23, RNA in situ)
- Dcn: (TS20, RNA in situ); (TS22, RNA in situ) PMID:28535371
- Dcp1a (decapping mRNA 1A): (TS23, RNA in situ)
- Dcun1d3: (TS23, RNA in situ)
- Dcun1d4: (TS23, RNA in situ)
- Dcun1d5: (TS23, RNA in situ)
- Ddr1: (TS23, RNA in situ)
- Ddr2: (TS21, RNA in situ)
- Deaf1: (TS23, RNA in situ)
- Dhcr7: (TS23, RNA in situ)
- Dido1: (TS23, RNA in situ)
- Dkk1 (dickkopf WNT signaling pathway inhibitor 1): (TS21, RNA in situ) PMID:21491542; (TS21, RNA in situ); 1 more
- Dlx1 (distal-less homeobox 1): (TS23, RNA in situ)
- Dlx2: (TS23, RNA in situ)
- Dlx3: (TS23, RNA in situ)
- Dmrta1: (TS23, RNA in situ)
- Dmtf1: (TS23, RNA in situ)
- Dnm3os: (TS21, RNA in situ)
- Dpf1: (TS23, RNA in situ)
- Dpf2: (TS23, RNA in situ)
- Dpf3: (TS23, RNA in situ)
- Drap1: (TS23, RNA in situ)
- Dvl3: (TS23, RNA in situ)
- Dzip1: (TS21, RNA in situ)
- E2f3: (TS23, RNA in situ)
- E2f6 (E2F transcription factor 6): (TS23, RNA in situ)
- E2f7: (TS23, RNA in situ)
- E4f1: (TS23, RNA in situ)
- Ebf2: (TS23, RNA in situ)
- Ebf3: (TS23, RNA in situ)
- Ebf4: (TS23, RNA in situ)
- Ecd (ecdysoneless cell cycle regulator): (TS23, RNA in situ)
- Ecsit: (TS23, RNA in situ)
- Edaradd: (TS23, RNA in situ)
- Eed: (TS23, RNA in situ)
- Efna1: (TS21, RNA in situ)
- Efna3: (TS23, RNA in situ)
- Efnb1: (TS23, RNA in situ)
- Egfr: (TS23, RNA in situ)
- Egr1 (early growth response 1): (TS23, RNA in situ)
- Egr2: (TS23, RNA in situ)
- Egr3: (TS23, RNA in situ)
- Egr4: (TS23, RNA in situ)
- Ei24: (TS23, RNA in situ)
- Eif2b2: (TS23, RNA in situ)
- Eif3f: (TS23, RNA in situ)
- Eif5: (TS23, RNA in situ)
- Elavl1: (TS23, RNA in situ)
- Elf2: (TS23, RNA in situ)
- Elf4 (E74 like ETS transcription factor 4): (TS23, RNA in situ)
- Elk1: (TS23, RNA in situ)
- Elk4: (TS23, RNA in situ)
- Eloa: (TS23, RNA in situ)
- Elp5: (TS23, RNA in situ)
- Emilin1: (TS23, RNA in situ); (TS21, RNA in situ)
- Ensa: (TS23, RNA in situ)
- Ephb4: (TS23, RNA in situ)
- Epor: (TS23, RNA in situ)
- Ercc6: (TS23, RNA in situ)
- Erf: (TS23, RNA in situ)
- Esrp2: (TS23, RNA in situ)
- Esrra: (TS23, RNA in situ)
- Etv1: (TS23, RNA in situ)
- Etv3: (TS23, RNA in situ)
- Etv4: (TS23, RNA in situ)
- Etv6: (TS23, RNA in situ)
- Evx1: (TS23, RNA in situ)
- Ewsr1: (TS23, RNA in situ)
- Exoc2: (TS23, RNA in situ)
- Eya3: (TS23, RNA in situ)
- Ezh1: (TS23, RNA in situ)
- Fam107b: (TS23, RNA in situ)
- Fas (Fas cell surface death receptor): (TS23, RNA in situ)
- Fbn1: (TS21, RNA in situ)
- Fbxl19: (TS23, RNA in situ)
- Fbxo11: (TS23, RNA in situ)
- Fcgrt: (TS23, RNA in situ)
- Ferd3l: (TS23, RNA in situ)
- Fgd5: (TS23, RNA in situ)
- Fgf20: (TS23, RNA in situ) PMID:19000842
- Fgfbp1: (TS24, immunohistochemistry) PMID:11819092
- Fhl2: (TS23, RNA in situ) PMID:28535371; (TS23, RNA in situ)
- Fhl3: (TS23, RNA in situ)
- Flii (flightless I actin binding protein): (TS23, RNA in situ)
- Fn1: (TS23, immunohistochemistry) PMID:8937746
- Foxa3: (TS23, RNA in situ)
- Foxc2: (TS23, RNA in situ)
- Foxd1: (TS22, RNA in situ) PMID:24440154; (TS27, immunohistochemistry) PMID:29449449; 5 more
- Foxi2: (TS23, RNA in situ)
- Foxj1: (TS23, RNA in situ)
- Foxj2: (TS23, RNA in situ)
- Foxj3: (TS23, RNA in situ)
- Foxl1: (TS23, RNA in situ)
- Foxm1: (TS23, RNA in situ)
- Foxn2: (TS23, RNA in situ)
- Foxn3: (TS23, RNA in situ)
- Foxn4: (TS23, RNA in situ)
- Foxo1: (TS23, RNA in situ)
- Foxo3 (forkhead box O3): (TS23, RNA in situ)
- Foxo4 (forkhead box O4): (TS23, RNA in situ)
- Foxs1: (TS23, RNA in situ)
- Fus: (TS23, RNA in situ)
- Gabpb1: (TS23, RNA in situ)
- Galt: (TS23, RNA in situ)
- Gatad2b: (TS23, RNA in situ)
- Ggnbp2: (TS23, RNA in situ)
- Git2 (GIT ArfGAP 2): (TS23, RNA in situ)
- Gli1: (TS23, RNA in situ)
- Gli3: (TS23, RNA in situ)
- Glis1: (TS23, RNA in situ)
- Glmn: (TS23, RNA in situ)
- Gm2381: (TS23, RNA in situ)
- Gmeb1: (TS23, RNA in situ)
- Gna11: (TS23, RNA in situ)
- Gna13: (TS23, RNA in situ)
- Gnai2: (TS23, RNA in situ)
- Gnao1: (TS23, RNA in situ)
- Gnb4 (guanine nucleotide binding protein (G protein), beta 4): (TS21, RNA in situ)
- Gnb5: (TS23, RNA in situ)
- Gng12: (TS23, RNA in situ)
- Gpc3: (TS23, RNA in situ)
- Gpr161: (TS23, RNA in situ) PMID:23332756
- Gpr88: (TS23, RNA in situ)
- Grhl1: (TS21, RNA in situ)
- Gria4: (TS23, RNA in situ); (TS21, RNA in situ)
- Grik5 (glutamate receptor, ionotropic, kainate 5 (gamma 2)): (TS23, RNA in situ)
- Grin2c: (TS23, RNA in situ)
- Grina: (TS23, RNA in situ)
- Grk2: (TS23, RNA in situ)
- Gsc: (TS23, RNA in situ)
- Gsto1: (TS23, RNA in situ)
- Gsx2: (TS23, RNA in situ)
- Gtf2a1: (TS23, RNA in situ)
- Gtf2e1: (TS23, RNA in situ)
- Gtf2h2: (TS23, RNA in situ)
- Gtf2h3 (general transcription factor IIH, polypeptide 3): (TS23, RNA in situ)
- Gtf2h4: (TS23, RNA in situ)
- Gtf2i: (TS23, RNA in situ)
- Gtf2ird1: (TS23, RNA in situ)
- Gtf2ird2: (TS23, RNA in situ)
- Gulp1: (TS23, RNA in situ); (TS21, RNA in situ)
- Gzf1 (GDNF-inducible zinc finger protein 1): (TS23, RNA in situ)
- H2-D1: (TS23, RNA in situ)
- H2-DMa: (TS23, RNA in situ)
- Hand1: (TS23, RNA in situ)
- Hapln1: (TS23, RNA in situ) PMID:21491542; (TS23, RNA in situ)
- Hbp1: (TS23, RNA in situ)
- Hdac2: (TS23, RNA in situ)
- Hes2 (hes family bHLH transcription factor 2): (TS23, RNA in situ)
- Hes3: (TS23, RNA in situ)
- Hes7: (TS23, RNA in situ)
- Heyl: (TS23, RNA in situ)
- Hgf: (TS22, RNA in situ) PMID:7822413
- Hic1: (TS23, RNA in situ)
- Hic2: (TS23, RNA in situ)
- Hif1a: (TS23, RNA in situ)
- Hivep1: (TS23, RNA in situ)
- Hivep3: (TS23, RNA in situ)
- Hltf: (TS25, immunohistochemistry) PMID:36130284; (TS23, RNA in situ); 1 more
- Hmbox1: (TS23, RNA in situ)
- Hmg20a: (TS23, RNA in situ)
- Hmg20b: (TS23, RNA in situ)
- Hmga2: (TS23, RNA in situ)
- Hmgb2: (TS23, RNA in situ)
- Hmgb3: (TS23, RNA in situ)
- Hmgn1: (TS23, RNA in situ)
- Hmgn2: (TS23, RNA in situ)
- Hmgxb3: (TS23, RNA in situ)
- Hmox1: (TS26, immunohistochemistry) PMID:37480265
- Hnf1a (HNF1 homeobox A): (TS23, RNA in situ)
- Hnrnpm: (TS23, RNA in situ)
- Homez: (TS23, RNA in situ)
- Hoxa10: (TS23, RNA in situ); (TS23, RNA in situ) PMID:21491542; 2 more
- Hoxa11: (TS23, RNA in situ)
- Hoxa11os: (TS23, RNA in situ)
- Hoxa3: (TS23, RNA in situ)
- Hoxa4: (TS23, RNA in situ)
- Hoxa5: (TS23, RNA in situ)
- Hoxa6: (TS23, RNA in situ)
- Hoxa9: (TS23, RNA in situ)
- Hoxb9: (TS23, RNA in situ)
- Hoxc10: (TS23, RNA in situ)
- Hoxc5: (TS23, RNA in situ)
- Hoxc6: (TS23, RNA in situ)
- Hoxc8: (TS23, RNA in situ)
- Hoxc9: (TS23, RNA in situ)
- Hoxd10: (TS23, RNA in situ)
- Hoxd11: (TS23, RNA in situ)
- Hoxd12: (TS23, RNA in situ)
- Hoxd3: (TS23, RNA in situ)
- Hoxd4: (TS23, RNA in situ)
- Hsf1: (TS23, RNA in situ)
- Ibtk: (TS23, RNA in situ)
- Id1: (TS23, RNA in situ)
- Id2: (TS23, RNA in situ)
- Id3: (TS23, RNA in situ)
- Ifitm3: (TS22, RNA in situ) PMID:28535371; (TS23, RNA in situ)
- Ifngr2: (TS23, RNA in situ)
- Igfbp2: (TS21, RNA in situ)
- Igfbp7 (insulin-like growth factor binding protein 7): (TS21, RNA in situ)
- Ikbkb: (TS23, RNA in situ)
- Ikbkg (inhibitor of kappaB kinase gamma): (TS23, RNA in situ)
- Ikzf3: (TS23, RNA in situ)
- Ing1: (TS23, RNA in situ)
- Ing2: (TS23, RNA in situ)
- Ing3: (TS23, RNA in situ)
- Ing5: (TS23, RNA in situ)
- Ints12 (integrator complex subunit 12): (TS23, RNA in situ)
- Iqgap2: (TS21, RNA in situ)
- Irak1: (TS23, RNA in situ)
- Irf2: (TS23, RNA in situ)
- Irf3: (TS23, RNA in situ)
- Irf5: (TS23, RNA in situ)
- Irf9: (TS23, RNA in situ)
- Isl2: (TS23, RNA in situ)
- Islr: (TS22, RNA in situ) PMID:28535371
- Itga9: (TS21, RNA in situ)
- Itgam: (TS28, immunohistochemistry) PMID:21181199
- Itpripl2: (TS23, RNA in situ)
- Jak1: (TS23, RNA in situ)
- Jarid2: (TS23, RNA in situ)
- Jrk (JRK helix-turn-helix protein): (TS23, RNA in situ)
- Jund: (TS23, RNA in situ)
- Kat2a: (TS23, RNA in situ)
- Kat2b: (TS23, RNA in situ)
- Kat6b: (TS23, RNA in situ)
- Kat7: (TS23, RNA in situ)
- Kctd5: (TS23, RNA in situ)
- Kdelr1: (TS23, RNA in situ)
- Kdm4a: (TS23, RNA in situ)
- Kdm4b: (TS23, RNA in situ)
- Kdm4c: (TS23, RNA in situ)
- Kdm5c: (TS23, RNA in situ)
- Kdm5d: (TS23, RNA in situ)
- Khsrp: (TS23, RNA in situ)
- Kif5c: (TS21, RNA in situ)
- Klf10: (TS23, RNA in situ)
- Klf11: (TS23, RNA in situ)
- Klf15: (TS23, RNA in situ)
- Klf16: (TS23, RNA in situ)
- Klf3: (TS23, RNA in situ)
- Klf6 (Kruppel-like transcription factor 6): (TS23, RNA in situ)
- Klf7: (TS23, RNA in situ)
- Klhl12: (TS23, RNA in situ)
- Klhl26 (kelch-like 26): (TS23, RNA in situ)
- Klhl4: (TS21, RNA in situ)
- Klhl42: (TS23, RNA in situ)
- Klhl9: (TS23, RNA in situ)
- Kmt2a: (TS23, RNA in situ)
- Kmt2c: (TS23, RNA in situ)
- Kmt5b: (TS23, RNA in situ)
- Lamb1: (TS20, RNA in situ) PMID:21491542; (TS20, RNA in situ)
- Lamc1: (TS21, RNA in situ)
- Lamtor3 (late endosomal/lysosomal adaptor, MAPK and MTOR activator 3): (TS23, RNA in situ)
- Ldb1: (TS23, RNA in situ)
- Ldb2: (TS22, RNA in situ) PMID:28535371; (TS23, RNA in situ)
- Lepr: (TS24, RNA in situ) PMID:10711499
- Lgals1: (TS21, RNA in situ); (TS23, RNA in situ); 1 more
- Lilrb4a: (TS23, RNA in situ); (TS28, RNA in situ)
- Limd1: (TS23, RNA in situ)
- Limk1: (TS23, RNA in situ)
- Limk2: (TS23, RNA in situ)
- Lims1: (TS23, RNA in situ)
- Litaf: (TS23, RNA in situ)
- Lix1l: (TS21, RNA in situ); (TS23, RNA in situ)
- Lmo1: (TS23, RNA in situ)
- Lmo2: (TS23, RNA in situ)
- Loxl1: (TS20, RNA in situ)
- Lpar1: (TS23, RNA in situ); (TS23, RNA in situ) PMID:28535371
- Lrp1: (TS23, RNA in situ)
- Ltbp1: (TS23, RNA in situ)
- Ltn1: (TS23, RNA in situ)
- Lyve1: (TS25, immunohistochemistry) PMID:31808745; (TS27, immunohistochemistry) PMID:21181199; 10 more
- Lztr1: (TS23, RNA in situ)
- M6pr: (TS23, RNA in situ)
- Macf1: (TS23, RNA in situ)
- Mad2l1 (MAD2 mitotic arrest deficient-like 1): (TS23, RNA in situ)
- Mafg: (TS23, RNA in situ)
- Maged2: (TS22, RNA in situ) PMID:28535371
- Maml1: (TS23, RNA in situ)
- Maml3: (TS23, RNA in situ)
- Man1a2: (TS23, RNA in situ)
- Map2k3: (TS23, RNA in situ)
- Map2k4: (TS23, RNA in situ)
- Map2k6 (mitogen-activated protein kinase kinase 6): (TS23, RNA in situ)
- Map2k7: (TS23, RNA in situ)
- Map3k12: (TS23, RNA in situ)
- Map3k20: (TS23, RNA in situ)
- Map3k4: (TS23, RNA in situ)
- Map4k1: (TS23, RNA in situ)
- Map4k2: (TS23, RNA in situ)
- Map4k3: (TS23, RNA in situ)
- Map7: (TS23, RNA in situ)
- Mapk1 (mitogen-activated protein kinase 1): (TS23, RNA in situ)
- Mapk8: (TS23, RNA in situ)
- Mapk8ip3: (TS23, RNA in situ)
- Max: (TS23, RNA in situ)
- Maz: (TS23, RNA in situ)
- Mbtps1: (TS23, RNA in situ)
- Mcrs1 (microspherule protein 1): (TS23, RNA in situ)
- Mdk: (TS23, RNA in situ)
- Mdm2: (TS23, RNA in situ)
- Me2: (TS23, RNA in situ)
- Mecom: (TS23, RNA in situ)
- Med1: (TS23, RNA in situ)
- Med14: (TS23, RNA in situ)
- Med16: (TS23, RNA in situ)
- Med23 (mediator complex subunit 23): (TS23, RNA in situ)
- Med27: (TS23, RNA in situ)
- Med4: (TS23, RNA in situ)
- Med6: (TS23, RNA in situ)
- Med7: (TS23, RNA in situ)
- Mef2a: (TS23, RNA in situ)
- Mef2b: (TS23, RNA in situ)
- Mef2d (myocyte enhancer factor 2D): (TS23, RNA in situ)
- Meg3: (TS21, RNA in situ)
- Meis1: (TS27, immunohistochemistry) PMID:29449449; (TS23, RNA in situ); 6 more
- Meis2: (TS23, RNA in situ); (TS22, immunohistochemistry) PMID:40247090; 2 more
- Meis3: (TS24, immunohistochemistry) PMID:40247090; (TS22, immunohistochemistry) PMID:40247090; 1 more
- Meox1: (TS23, RNA in situ)
- Meox2: (TS23, RNA in situ)
- Mesp2: (TS23, RNA in situ)
- Mettl3: (TS23, RNA in situ)
- Mex3c: (TS23, RNA in situ)
- Mfap2: (TS23, RNA in situ); (TS20, RNA in situ); 1 more
- Mfap4: (TS20, RNA in situ); (TS21, RNA in situ)
- Mga (MAX gene associated): (TS23, RNA in situ)
- Mier3 (MIER family member 3): (TS23, RNA in situ)
- Mixl1: (TS23, RNA in situ)
- Mknk2: (TS23, RNA in situ)
- Mllt10: (TS23, RNA in situ)
- Mlxip: (TS23, RNA in situ)
- Mmrn1: (TS23, RNA in situ)
- Mnt: (TS23, RNA in situ)
- Morc4: (TS23, RNA in situ)
- Morf4l1: (TS23, RNA in situ)
- Morf4l2: (TS23, RNA in situ)
- Mpnd: (TS23, RNA in situ)
- Mrpl24: (TS23, RNA in situ)
- Mrps18b: (TS23, RNA in situ)
- Mrps25: (TS23, RNA in situ)
- Mrtfb: (TS23, RNA in situ)
- Ms4a6b: (TS21, RNA in situ); (TS23, RNA in situ)
- Msrb1: (TS23, RNA in situ)
- Msx1: (TS20, RNA in situ)
- Msx2: (TS23, RNA in situ)
- Mta2: (TS23, RNA in situ)
- Mta3: (TS23, RNA in situ)
- Mterf3 (mitochondrial transcription termination factor 3): (TS23, RNA in situ)
- Mtf2 (metal response element binding transcription factor 2): (TS23, RNA in situ)
- Mxd3: (TS23, RNA in situ)
- Mybl1: (TS23, RNA in situ)
- Mybl2: (TS23, RNA in situ)
- Myl9: (TS22, RNA in situ) PMID:28535371; (TS21, RNA in situ); 1 more
- Mynn: (TS23, RNA in situ)
- Nab1: (TS23, RNA in situ)
- Naip2: (TS23, RNA in situ)
- Naip6: (TS23, RNA in situ)
- Ncoa1: (TS23, RNA in situ)
- Ncoa2: (TS23, RNA in situ)
- Ndrg1: (TS23, RNA in situ)
- Nelfa: (TS23, RNA in situ)
- Nes: (TS28, immunohistochemistry) PMID:21181199
- Neurl3: (TS23, RNA in situ)
- Neurod6: (TS23, RNA in situ)
- Neurog1: (TS23, RNA in situ)
- Nfatc3: (TS23, RNA in situ)
- Nfatc4: (TS23, RNA in situ)
- Nfe2l1: (TS23, RNA in situ)
- Nfia: (TS22, RNA in situ) PMID:28535371; (TS21, RNA in situ); 1 more
- Nfib: (TS23, RNA in situ)
- Nfic: (TS23, RNA in situ)
- Nfkbia (nuclear factor of kappa light polypeptide gene enhancer in B cells inhibitor, alpha): (TS23, RNA in situ)
- Nfs1: (TS23, RNA in situ)
- Nfx1: (TS23, RNA in situ)
- Nfya: (TS23, RNA in situ)
- Nfyb: (TS23, RNA in situ)
- Nfyc: (TS23, RNA in situ)
- Nhlh1 (nescient helix loop helix 1): (TS23, RNA in situ)
- Nid1 (nidogen 1): (TS22, RNA in situ) PMID:28535371

Structure: renal interstitium
Identifier: EMAPA:28518
Parent terms: part of metanephros
Child terms with annotated genes: nephrogenic interstitium (152); renal medullary interstitium (136); associated interstitium of capillary loop renal corpuscle (9); presumptive mesangium of capillary loop renal corpuscle (29); perihilar interstitium (92); renal cortical interstitium (219); outer medullary interstitium (68); inner medullary interstitium (65); rest of renal interstitium (2); mesangium (43)
